# early infantile epileptic encephalopathy

Organism: Drosophila melanogaster
Source: Alliance of Genome Resources disease annotations
Evidence codes: IEA electronic annotation

A neonatal period electroclinical syndrome that is characterized by tonic spasms and partial seizures.

Associated genes (17):
- al (aristaless): implicated via orthology, IEA based on Arx (Mmu)
- ArgRS-m (Arginyl-tRNA synthetase, mitochondrial): implicated via orthology, IEA based on MSR1 (Sce)
- CG30291 (uncharacterized protein): implicated via orthology, IEA based on cdkr-3 (Cel)
- CG32026 (uncharacterized protein): implicated via orthology, IEA based on IDH2 (Sce)
- CG7755 (uncharacterized protein): implicated via orthology, IEA based on IDH1 (Sce)
- Ddrgk1 (DDRGK domain containing 1): implicated via orthology, IEA based on ufbp-1 (Cel)
- Galphao (G protein alpha subunit o): implicated via orthology, IEA based on goa-1 (Cel)
- Got2 (Glutamate oxaloacetate transaminase 2): implicated via orthology, IEA based on Got2 (Mmu), got2a (Dre)
- hbn (homeobrain): implicated via orthology, IEA based on Arx (Mmu)
- Idh3a (Isocitrate dehydrogenase 3a): implicated via orthology, IEA based on IDH2 (Sce)
- Idh3b (Isocitrate dehydrogenase 3b): implicated via orthology, IEA based on IDH1 (Sce)
- Idh3g (Isocitrate dehydrogenase (NAD(+)) 3 non-catalytic subunit gamma): implicated via orthology, IEA based on IDH1 (Sce)
- para (paralytic): implicated via orthology, IEA based on Scn8a (Mmu)
- Rop (Ras opposite): implicated via orthology, IEA based on stxbp1b (Dre)
- shi (shibire): implicated via orthology, IEA based on dyn-1 (Cel)
- Uba5 (Ubiquitin-like activating enzyme 5): implicated via orthology, IEA based on uba-5 (Cel)
- Ufsp2 (UFM1 specific peptidase 2): implicated via orthology, IEA based on odr-8 (Cel)

Further genes annotated to more specific terms (72):
CG33934 PIG-A GC2 PNKP CG32264 Cdk8 milt Alg13 KrT95D alpha-Spec eEF1alpha2 CG8916 PIG-Q Indy-2 UGP ProRS-m r RhoGEF3 Arv1 sky GLS AlaRS bnl Gad1 PIG-B
GABA-B-R2 Sik2 Sh PIG-P Rbcn-3A otu Synj CG30122 Plc21C SLO2 RhoBTB cac Ih mmd CG9132 Ugalt Shab CNPYb Indy Bap55 eEF1alpha1 CG10749 sgl waw gzl
Cyfip pns CG10748 Grd Eaat2 kcc GC1 aralar1 Mdh1 CG8097 Lcch3 ct Nmdar2 Mdh2 Wwox KCNQ 14-3-3zeta rb cpx SMC1 Zir CG8891

Identifier: DOID:0050709
Synonyms: DEVELOPMENTAL ENCEPHALOPATHY WITH EPILEPSY; EARLY-INFANTILE DEE; early infantile epileptic encephalopathy with burst-suppression; EARLY INFANTILE EPILEPTIC ENCEPHALOPATHY WITH SUPPRESSION BURSTS
Parent terms: is a neonatal period electroclinical syndrome
Child terms with annotated genes: congenital disorder of glycosylation type IIm (1); developmental and epileptic encephalopathy 64 (1); developmental and epileptic encephalopathy 85 (1); developmental and epileptic encephalopathy 90 (1); multiple congenital anomalies-hypotonia-seizures syndrome 2 (1); developmental and epileptic encephalopathy 8 (1); developmental and epileptic encephalopathy 56 (1); developmental and epileptic encephalopathy 55 (1); developmental and epileptic encephalopathy 57 (1); developmental and epileptic encephalopathy 59 (1); developmental and epileptic encephalopathy 39 (1); developmental and epileptic encephalopathy 23 (1); developmental and epileptic encephalopathy 32 (1); developmental and epileptic encephalopathy 38 (1); developmental and epileptic encephalopathy 54 (1); developmental and epileptic encephalopathy 50 (1); developmental and epileptic encephalopathy 62 (1); developmental and epileptic encephalopathy 11 (1); Dravet syndrome (2); developmental and epileptic encephalopathy 44 (1); developmental and epileptic encephalopathy 47 (1); developmental and epileptic encephalopathy 63 (1); developmental and epileptic encephalopathy 40 (1); developmental and epileptic encephalopathy 45 (1); developmental and epileptic encephalopathy 24 (1); developmental and epileptic encephalopathy 65 (1); developmental and epileptic encephalopathy 19 (2); developmental and epileptic encephalopathy 60 (1); developmental and epileptic encephalopathy 51 (3); developmental and epileptic encephalopathy 61 (1); developmental and epileptic encephalopathy 4 (1); developmental and epileptic encephalopathy 31A (1); developmental and epileptic encephalopathy 5 (1); developmental and epileptic encephalopathy 14 (1); developmental and epileptic encephalopathy 3 (2); developmental and epileptic encephalopathy 49 (1); developmental and epileptic encephalopathy 41 (1); developmental and epileptic encephalopathy 21 (1); developmental and epileptic encephalopathy 27 (1); developmental and epileptic encephalopathy 13 (1); developmental and epileptic encephalopathy 66 (1); developmental and epileptic encephalopathy 43 (1); developmental and epileptic encephalopathy 48 (1); developmental and epileptic encephalopathy 16 (1); developmental and epileptic encephalopathy 17 (1); developmental and epileptic encephalopathy 29 (1); developmental and epileptic encephalopathy 28 (1); developmental and epileptic encephalopathy 25 (3); developmental and epileptic encephalopathy 42A (1); developmental and epileptic encephalopathy 46 (1); microcephaly, seizures, and developmental delay (1); developmental and epileptic encephalopathy 35 (1); developmental and epileptic encephalopathy 12 (1); developmental and epileptic encephalopathy 34 (1); developmental and epileptic encephalopathy 26 (1); developmental and epileptic encephalopathy 7 (1); developmental and epileptic encephalopathy 33 (2); developmental and epileptic encephalopathy 53 (1); developmental and epileptic encephalopathy 30 (1); developmental and epileptic encephalopathy 1 (2)
